Organism: Homo sapiens
Source: Enrichr library PFOCR Pathways 2023
Set type: genes read from a pathway figure of a published paper
Resource: https://pfocr.wikipathways.org/

Genes (145):
- GALNT1 (polypeptide N-acetylgalactosaminyltransferase 1)
- STT3B (STT3 oligosaccharyltransferase complex catalytic subunit B)
- B3GNT4 (UDP-GlcNAc:betaGal beta-1,3-N-acetylglucosaminyltransferase 4)
- POMGNT2 (protein O-linked mannose N-acetylglucosaminyltransferase 2 (beta 1,4-))
- PIGB (phosphatidylinositol glycan anchor biosynthesis class B)
- FUT1 (fucosyltransferase 1 (H blood group))
- FUT8 (fucosyltransferase 8)
- PIGM (phosphatidylinositol glycan anchor biosynthesis class M)
- TMTC4 (transmembrane O-mannosyltransferase targeting cadherins 4)
- GALNT8 (polypeptide N-acetylgalactosaminyltransferase 8)
- EOGT (EGF domain specific O-linked N-acetylglucosamine transferase)
- GCNT3 (glucosaminyl (N-acetyl) transferase 3, mucin type)
- B4GALT4 (beta-1,4-galactosyltransferase 4)
- EXTL3 (exostosin like glycosyltransferase 3)
- EXTL1 (exostosin like glycosyltransferase 1)
- POFUT1 (protein O-fucosyltransferase 1)
- GCNT7 (glucosaminyl (N-acetyl) transferase family member 7)
- CSGALNACT1 (chondroitin sulfate N-acetylgalactosaminyltransferase 1)
- POMGNT1 (protein O-linked mannose N-acetylglucosaminyltransferase 1 (beta 1,2-))
- TMTC2 (transmembrane O-mannosyltransferase targeting cadherins 2)
- UGT8 (UDP glycosyltransferase 8)
- FUT3 (fucosyltransferase 3 (Lewis blood group))
- GALNT7 (polypeptide N-acetylgalactosaminyltransferase 7)
- UGT8A
- MFNG (MFNG O-fucosylpeptide 3-beta-N-acetylglucosaminyltransferase)
- EXTL2 (exostosin like glycosyltransferase 2)
- ST8SIA3 (ST8 alpha-N-acetyl-neuraminide alpha-2,8-sialyltransferase 3)
- ST8SIA5 (ST8 alpha-N-acetyl-neuraminide alpha-2,8-sialyltransferase 5)
- EXT1 (exostosin glycosyltransferase 1)
- GALNT15 (polypeptide N-acetylgalactosaminyltransferase 15)
- ST3GAL1 (ST3 beta-galactoside alpha-2,3-sialyltransferase 1)
- CHSY1 (chondroitin sulfate synthase 1)
- B3GALT4 (beta-1,3-galactosyltransferase 4)
- ALG14 (ALG14 UDP-N-acetylglucosaminyltransferase subunit)
- DPY19L1 (dpy-19 like C-mannosyltransferase 1)
- B3GALNT2 (beta-1,3-N-acetylgalactosaminyltransferase 2)
- PLOD3 (procollagen-lysine,2-oxoglutarate 5-dioxygenase 3)
- UGCG (UDP-glucose ceramide glucosyltransferase)
- B3GNT8 (UDP-GlcNAc:betaGal beta-1,3-N-acetylglucosaminyltransferase 8)
- B4GALNT2 (beta-1,4-N-acetyl-galactosaminyltransferase 2 (SID blood group))
- FUT2 (fucosyltransferase 2 (H blood group))
- ST8SIA4 (ST8 alpha-N-acetyl-neuraminide alpha-2,8-sialyltransferase 4)
- GALNT17 (polypeptide N-acetylgalactosaminyltransferase 17)
- CSGALNACT2 (chondroitin sulfate N-acetylgalactosaminyltransferase 2)
- ST6GALNAC5 (ST6 N-acetylgalactosaminide alpha-2,6-sialyltransferase 5)
- A4GALT (alpha 1,4-galactosyltransferase (P1PK blood group))
- B3GNT9 (UDP-GlcNAc:betaGal beta-1,3-N-acetylglucosaminyltransferase 9)
- STT3A (STT3 oligosaccharyltransferase complex catalytic subunit A)
- DPY19L3 (dpy-19 like C-mannosyltransferase 3)
- ALG12 (ALG12 alpha-1,6-mannosyltransferase)
- LARGE1 (LARGE xylosyl- and glucuronyltransferase 1)
- ALG11 (ALG11 alpha-1,2-mannosyltransferase)
- ST3GAL3 (ST3 beta-galactoside alpha-2,3-sialyltransferase 3)
- EXT2 (exostosin glycosyltransferase 2)
- DPY19L4 (dpy-19 like 4)
- GALNT16 (polypeptide N-acetylgalactosaminyltransferase 16)
- ST8SIA6 (ST8 alpha-N-acetyl-neuraminide alpha-2,8-sialyltransferase 6)
- B3GAT1 (beta-1,3-glucuronyltransferase 1)
- RFNG (RFNG O-fucosylpeptide 3-beta-N-acetylglucosaminyltransferase)
- GALNT9 (polypeptide N-acetylgalactosaminyltransferase 9)
- A4GNT (alpha-1,4-N-acetylglucosaminyltransferase)
- B4GAT1 (beta-1,4-glucuronyltransferase 1)
- B3GAT3 (beta-1,3-glucuronyltransferase 3)
- GALNT13 (polypeptide N-acetylgalactosaminyltransferase 13)
- GALNT3 (polypeptide N-acetylgalactosaminyltransferase 3)
- FUT4 (fucosyltransferase 4)
- MGAT2 (alpha-1,6-mannosyl-glycoprotein 2-beta-N-acetylglucosaminyltransferase)
- B3GNT3 (UDP-GlcNAc:betaGal beta-1,3-N-acetylglucosaminyltransferase 3)
- POFUT2 (protein O-fucosyltransferase 2)
- B3GNT2 (UDP-GlcNAc:betaGal beta-1,3-N-acetylglucosaminyltransferase 2)
- MGAT1 (alpha-1,3-mannosyl-glycoprotein 2-beta-N-acetylglucosaminyltransferase)
- TPO (thyroid peroxidase)
- UGGT2 (UDP-glucose glycoprotein glucosyltransferase 2)
- B4GALT2 (beta-1,4-galactosyltransferase 2)
- MGAT4D (MGAT4 family member D)
- GXYLT1 (glucoside xylosyltransferase 1)
- ST3GAL5 (ST3 beta-galactoside alpha-2,3-sialyltransferase 5)
- C1GALT1 (core 1 synthase, glycoprotein-N-acetylgalactosamine 3-beta-galactosyltransferase 1)
- GCNT1 (glucosaminyl (N-acetyl) transferase 1)
- RXYLT1 (ribitol xylosyltransferase 1)
- FKTN (fukutin)
- GALNT18 (polypeptide N-acetylgalactosaminyltransferase 18)
- LFNG (LFNG O-fucosylpeptide 3-beta-N-acetylglucosaminyltransferase)
- GALNT14 (polypeptide N-acetylgalactosaminyltransferase 14)
- CHPF (chondroitin polymerizing factor)
- XYLT1 (xylosyltransferase 1)
- B4GALT5 (beta-1,4-galactosyltransferase 5)
- XXYLT1 (xyloside xylosyltransferase 1)
- POGLUT1 (protein O-glucosyltransferase 1)
- FUT6 (fucosyltransferase 6)
- ST8SIA1 (ST8 alpha-N-acetyl-neuraminide alpha-2,8-sialyltransferase 1)
- UGGT1 (UDP-glucose glycoprotein glucosyltransferase 1)
- TMTC3 (transmembrane O-mannosyltransferase targeting cadherins 3)
- ST3GAL2 (ST3 beta-galactoside alpha-2,3-sialyltransferase 2)
- GALNT6 (polypeptide N-acetylgalactosaminyltransferase 6)
- FUT5 (fucosyltransferase 5)
- ST6GALNAC4 (ST6 N-acetylgalactosaminide alpha-2,6-sialyltransferase 4)
- XYLT2 (xylosyltransferase 2)
- MGAT5B (alpha-1,6-mannosylglycoprotein 6-beta-N-acetylglucosaminyltransferase B)
- GALNT2 (polypeptide N-acetylgalactosaminyltransferase 2)
- B3GALT1 (beta-1,3-galactosyltransferase 1)
- FUT7 (fucosyltransferase 7)
- ST3GAL6 (ST3 beta-galactoside alpha-2,3-sialyltransferase 6)
- OGT (O-linked N-acetylglucosamine (GlcNAc) transferase)
- B4GALT7 (beta-1,4-galactosyltransferase 7)
- ST6GALNAC2 (ST6 N-acetylgalactosaminide alpha-2,6-sialyltransferase 2)
- CHSY3 (chondroitin sulfate synthase 3)
- TMTC1 (transmembrane O-mannosyltransferase targeting cadherins 1)
- B3GLCT (beta 3-glucosyltransferase)
- GALNT5 (polypeptide N-acetylgalactosaminyltransferase 5)
- ABO (ABO, alpha 1-3-N-acetylgalactosaminyltransferase and alpha 1-3-galactosyltransferase)
- B4GALT1 (beta-1,4-galactosyltransferase 1)
- ST6GALNAC6 (ST6 N-acetylgalactosaminide alpha-2,6-sialyltransferase 6)
- ALG10 (ALG10 alpha-1,2-glucosyltransferase)
- GALNT12 (polypeptide N-acetylgalactosaminyltransferase 12)
- C2 (complement C2)
- GALNT4 (polypeptide N-acetylgalactosaminyltransferase 4)
- FKRP (fukutin related protein)
- PIGA (phosphatidylinositol glycan anchor biosynthesis class A)
- ALG8 (ALG8 alpha-1,3-glucosyltransferase)
- GALNT11 (polypeptide N-acetylgalactosaminyltransferase 11)
- TH (tyrosine hydroxylase)
- DPY19L2 (dpy-19 like 2)
- B4GALT3 (beta-1,4-galactosyltransferase 3)
- LARGE2 (LARGE xylosyl- and glucuronyltransferase 2)
- ALG9 (ALG9 alpha-1,2-mannosyltransferase)
- B3GNT5 (UDP-GlcNAc:betaGal beta-1,3-N-acetylglucosaminyltransferase 5)
- ALG10B (ALG10 alpha-1,2-glucosyltransferase B)
- ST6GALNAC1 (ST6 N-acetylgalactosaminide alpha-2,6-sialyltransferase 1)
- MGAT3 (beta-1,4-mannosyl-glycoprotein 4-beta-N-acetylglucosaminyltransferase)
- PIGZ (phosphatidylinositol glycan anchor biosynthesis class Z (Gwada blood group))
- CHPF2 (chondroitin polymerizing factor 2)
- PIGV (phosphatidylinositol glycan anchor biosynthesis class V)
- GCNT2 (glucosaminyl (N-acetyl) transferase 2 (I blood group))
- B4GALNT3 (beta-1,4-N-acetyl-galactosaminyltransferase 3)
- B4GALNT1 (beta-1,4-N-acetyl-galactosaminyltransferase 1)
- ALG13 (ALG13 UDP-N-acetylglucosaminyltransferase subunit)
- GALNT10 (polypeptide N-acetylgalactosaminyltransferase 10)
- B3GNT7 (UDP-GlcNAc:betaGal beta-1,3-N-acetylglucosaminyltransferase 7)
- ST3GAL4 (ST3 beta-galactoside alpha-2,3-sialyltransferase 4)
- GXYLT2 (glucoside xylosyltransferase 2)
- ST6GALNAC3 (ST6 N-acetylgalactosaminide alpha-2,6-sialyltransferase 3)
- B3GNT6 (UDP-GlcNAc:betaGal beta-1,3-N-acetylglucosaminyltransferase 6)
- GCNT4 (glucosaminyl (N-acetyl) transferase 4)
- ST8SIA2 (ST8 alpha-N-acetyl-neuraminide alpha-2,8-sialyltransferase 2)

Set: PMC8042171 F2
Study: PMC8042171
